ectodermal dysplasia and immunodeficiency 2
Homo sapiens, Alliance of Genome Resources disease annotations

An ectodermal dysplasia and immunodeficiency that is characterized by variable features of ectodermal dysplasia (e.g., hypo/anhidrosis, sparse hair, tooth anomalies) and various immunologic and infectious phenotypes of differing severity and that has material basis in heterozygous mutation in the NFKBIA gene on chromosome 14q13.

Identifier: DOID:0081079
Synonyms: anhidrotic ectodermal dysplasia with immunodeficiency 2; anhidrotic ectodermal dysplasia with T-cell immunodeficiency, autosomal dominant; EDAID2; hypohidrotic ectodermal dysplasia with immunodeficiency 2; NFKBIA-RELATED DISORDER
Parent terms: is a autosomal dominant disease; is a ectodermal dysplasia and immune deficiency
Evidence codes: IAGP association of genotype and phenotype

Associated genes (1):
- NFKBIA (NFKB inhibitor alpha): implicated, IAGP
